# GOBP_REGULATION_OF_TRANSLATIONAL_INITIATION

Organism: Mus musculus
Source: MSigDB 2026.2.Mm, GO biological process

regulation of translational initiation

Members (106):
Ago2, Akt1, Akt1s1, Akt2, Alkbh1, Atxn3, Bank1, Bc1, Boll, Bzw1, Bzw2, Caprin1, Ctif, Dazl, Ddx3x, Depdc5, Dhx29, Dnajc3, Eif1, Eif2ak1, Eif2ak2, Eif2ak3, Eif2ak4, Eif2b1, Eif2b2,
Eif2b3, Eif2b4, Eif2b5, Eif2s1, Eif2s2, Eif2s3x, Eif2s3y, Eif3b, Eif3k, Eif4e2, Eif4ebp1, Eif4ebp2, Eif4ebp3, Eif4g1, Eif4g2, Eif5, Eif5b, Epha4, Fech, Fmr1, Gigyf1, Gigyf2, Gpr155, Habp4, Hbb-bs,
Hhex, Impact, Khdrbs1, Klhl25, Lamtor1, Larp1, Metap2, Mettl3, Mif4gd, Mknk1, Mtor, Ncbp1, Ncbp2, Nck1, Nck2, Npm1, Nprl2, Ogt, Paip1, Paip2, Paip2b, Pkp1, Pml, Ppp1r15a, Ppp1r15b,
Prkaa1, Prkaa2, Prmt1, Prrc2b, Rara, Rbm4, Rheb, Rnf152, Rpl13a, Rps6kb1, Rps6kb2, Rptor, Rraga, Rragc, Rxra, Samtor, Scrib, Sh3bgrl, Tbk1, Tmed2, Tnf, Tpr, Tsc2, Uhmk1, Usp4,
Wdr24, Ythdf1, Ythdf2, Ythdf3, Ywhag, Zfp598

Exact source: GO:0006446
